Organism: Mus musculus
Source: miEAA, miRTarBase mature

microRNAs (17):
mmu-miR-30c-5p mmu-miR-466d-5p mmu-miR-30b-5p mmu-miR-9-5p mmu-miR-466l-5p mmu-miR-592-5p mmu-miR-384-5p mmu-miR-30d-5p mmu-miR-669n mmu-miR-149-5p mmu-miR-30e-5p mmu-miR-26a-5p mmu-miR-466n-5p mmu-miR-466i-5p mmu-miR-30a-5p mmu-miR-129-5p mmu-miR-466k

microRNA set: Cdk13
